Therapeutic Target Database, clinical trial target

Drugs by highest clinical status
Phase 2: LY3113593

Function: Induces cartilage and bone formation.
Synonyms: BMP-6; VG-1-related protein; VG-1-R; VGR-1
Gene: BMP6
Target: Bone morphogenetic protein 6 (BMP6)
